Relations of Homo sapiens DDX46 in MSigDB transcription factor motif sets, through Pathway Commons

DDX46 has its expression controlled by FOXO1.